Organism: Homo sapiens
Source: RegNetwork

Targets (11):
SPRED2 CCND1 SPRY2 CCND3 SPRY3 CCND2 MYC SPRY1 SPRED1 BCL2L1 SPRY4

Regulator: SOS1 (SOS Ras/Rac guanine nucleotide exchange factor 1)
